anaplastic astrocytoma
Xenopus tropicalis, Alliance of Genome Resources disease annotations

A malignant astrocytoma that is characterized by cells with regular, round to oval nuclei.

Identifier: DOID:3078
Synonyms: anaplastic astrocytomas; grade III astrocytic tumor; grade III astrocytoma; grade III astrocytomas
Parent terms: is a malignant astrocytoma
Evidence codes: IEA electronic annotation

Associated genes (2):
- kras (KRAS proto-oncogene, GTPase): marker via orthology, IEA based on KRAS (Hsa)
- pole (polymerase (DNA directed), epsilon, catalytic subunit): implicated via orthology, IEA based on POL2 (Sce)
